# Prostate Male 30-39

Organism: Homo sapiens
Source: Enrichr library GTEx Tissues V8 2023
Set type: genes expressed above or below average in a tissue or tissue sample
Resource: https://gtexportal.org/home/

Up-regulated or higher (100):
ALOX15B, AMD1, ANO7, ARG2, ARTN, BMPR1B, C1QTNF9B, CBFA2T2, CDH26, CFAP69, CHRNA2, COL9A1, CPA6, CPAMD8, CPLX3, CPNE4, CREB3L4, CUX2, DLK2, DMXL1, EBF4, EFCAB12, ELK4, EVX1, FAAH,
FBXL8, FEV, FOLH1, FOXA1, GATA2, GCNT2, GLB1L2, GLIS1, HOXA13, HOXB13, ISL1, KCNH6, KLK2, KLK3, KLK4, LMAN1L, LPAR3, MESP1, MLPH, MSMB, NEDD4L, NEFH, NKX3-1, NPY, NTF4,
OR51C1, OR51D1, OR51E2, OR52R1, PAGE4, PAK1IP1, PDE11A, PLPP5, PNPLA7, POTEG, POTEH, POTEM, PRAC1, PRAC2, PRDM8, RABEP2, RCAN3, RDH11, RFPL1, RFPL2, RLN1, SERPINB11, SHROOM1, SLC15A2, SLC30A4,
SLC45A3, SORD, SP8, SPDEF, SRD5A2, STEAP2, TESK2, TGM4, TMCO4, TMEM141, TMPRSS2, TRPM8, TRPV6, TTC6, UPK3A, USP43, WNK4, XKR5, ZNF350, ZNF613, ZNF761, ZNF813, ZNF816, ZNF827, ZNF888
